GO term: positive regulation of protein catabolic process
Organism: Homo sapiens
Source: Gene Ontology annotations
Aspect: biological process
Evidence codes: IBA biological aspect of ancestor; IC inferred by curator; IDA direct assay; IEA electronic annotation; IGI genetic interaction; IMP mutant phenotype; ISS sequence or structural similarity; NAS non-traceable author statement; TAS traceable author statement
Any process that activates or increases the frequency, rate or extent of the chemical reactions and pathways resulting in the breakdown of a protein by the destruction of the native, active configuration, with or without the hydrolysis of peptide bonds.
Identifier: GO:0045732
Synonyms: positive regulation of cellular protein breakdown; positive regulation of cellular protein catabolic process; positive regulation of cellular protein catabolism; positive regulation of cellular protein degradation; positive regulation of protein breakdown; positive regulation of protein catabolism
Parent terms: is a positive regulation of catabolic process; is a regulation of protein catabolic process; is a positive regulation of protein metabolic process
Regulates: positively regulates protein catabolic process
Child terms with annotated genes: positive regulation of low-density lipoprotein particle receptor catabolic process (3); positive regulation of membrane protein ectodomain proteolysis (15); positive regulation of elastin catabolic process (1); positive regulation of proteasomal protein catabolic process (112); positive regulation of protein catabolic process in the vacuole (8); positive regulation of chaperone-mediated autophagy (1); positive regulation of ubiquitin-dependent protein catabolic process (100)

Genes annotated directly (65):
- DACT1 (dishevelled binding antagonist of beta catenin 1): acts upstream of or within, IDA PMID:16446366 | involved in, IDA (has input DVL2) PMID:16446366; IMP (occurs in cytoplasm; has input DVL2) PMID:18936100
- TNFAIP3 (TNF alpha induced protein 3): involved in, IDA PMID:21127049; IEA
- TNFSF12 (TNF superfamily member 12): acts upstream of or within, IDA PMID:17389268
- C4BPA (complement component 4 binding protein alpha): involved in, IDA (has input UniProtKB:P0C0L5) PMID:22333221
- NKD1 (NKD inhibitor of Wnt signaling pathway 1): involved in, IMP (has input UniProtKB:P51141) PMID:15687260
- MSN (moesin): involved in, IGI with EZR, RDX (has input EGFR) PMID:21148287; IEA
- FOXO1 (forkhead box O1): involved in, IMP PMID:20543840
- OAZ1 (ornithine decarboxylase antizyme 1): involved in, IDA PMID:17900240; ISS; IEA
- GSK3A (glycogen synthase kinase 3 alpha): involved in, NAS PMID:19759537
- CREBRF (CREB3 regulatory factor): involved in, IDA (has input CREB3) PMID:18391022
- ASB9 (ankyrin repeat and SOCS box containing 9): acts upstream of or within, IDA PMID:17148442 | involved in, IBA
- ASB5 (ankyrin repeat and SOCS box containing 5): involved in, IBA
- STX5 (syntaxin 5): involved in, IMP PMID:21242315
- GSK3B (glycogen synthase kinase 3 beta): involved in, IC PMID:16188939
- WNT5A (Wnt family member 5A): acts upstream of or within, IGI with SIAH2 PMID:12952940; IGI with APC PMID:12952940
- PPP2R3A (protein phosphatase 2 regulatory subunit B''alpha): involved in, IMP (has input UniProtKB:P51141) PMID:15687260
- EGLN2 (egl-9 family hypoxia inducible factor 2): involved in, IDA PMID:11595184
- DDRGK1 (DDRGK domain containing 1): involved in, IDA PMID:36543799; IDA (part of positive regulation of protein catabolic process) PMID:36543799
- VCP (valosin containing protein): involved in, IDA PMID:11483959; IDA PMID:18775313
- TNF (tumor necrosis factor): involved in, IDA (has input UniProtKB:Q08353) PMID:18632959
- DAOA (D-amino acid oxidase activator): involved in, IDA (has input DAO) PMID:21679769; IDA (has input DDO) PMID:37805834
- TIPARP (TCDD inducible poly(ADP-ribose) polymerase): acts upstream of or within, IMP PMID:23275542
- RDX (radixin): involved in, IGI with EZR, MSN (has input EGFR) PMID:21148287; IEA
- SEC22B (SEC22 homolog B, vesicle trafficking protein): involved in, IMP PMID:21242315
- ATG7 (autophagy related 7): involved in, IMP PMID:20543840
- NSF (N-ethylmaleimide sensitive factor, vesicle fusing ATPase): involved in, IMP PMID:22045810
- VIP (vasoactive intestinal peptide): involved in, IDA PMID:9603988; IEA
- ATP5IF1 (ATP synthase inhibitory factor subunit 1): involved in, IMP (part of autophagy of mitochondrion; has input PINK1) PMID:24005319
- DCAF1 (DDB1 and CUL4 associated factor 1): involved in, IDA PMID:23063525
- ASB11 (ankyrin repeat and SOCS box containing 11): involved in, IBA
- FAF1 (Fas associated factor 1): involved in, IMP (has input CDT1) PMID:26842564
- RNF41 (ring finger protein 41): involved in, IMP (has input ERBB3) PMID:27353365
- VPS28 (VPS28 subunit of ESCRT-I): involved in, IMP (has input EGF) PMID:11916981
- BARD1 (BRCA1 associated RING domain 1): involved in, NAS PMID:15905410
- CUL4A (cullin 4A): involved in, IDA PMID:11027288; IDA PMID:20870715
- UFL1 (UFM1 specific ligase 1): involved in, IDA PMID:36543799
- RILP (Rab interacting lysosomal protein): involved in, IMP (has input EGFR; has input IGF2R) PMID:17959629
- PLK2 (polo like kinase 2): involved in, IDA PMID:23983262; IEA
- HSP90AA1 (heat shock protein 90 alpha family class A member 1): involved in, IGI with STUB1 (has input AKT1) PMID:18292230
- EZR (ezrin): involved in, IGI with MSN, RDX (has input EGFR) PMID:21148287; IEA
- VPS35 (VPS35 retromer complex component): involved in, IGI with SNCA (part of cellular response to stress; occurs in CA3 field of hippocampus; has input SNCA) PMID:25533483
- DTL (denticleless E3 ubiquitin protein ligase adapter): involved in, IMP (happens during DNA damage response; has input CDT1) PMID:16949367; IEA
- GPC3 (glypican 3): involved in, ISS
- TRIM32 (tripartite motif containing 32): involved in, ISS
- CDKN1B (cyclin dependent kinase inhibitor 1B): acts upstream of or within, IDA PMID:19056892
- RHBDD1 (rhomboid domain containing 1): involved in, IDA PMID:18953687; IMP PMID:22624035
- PRKN (parkin RBR E3 ubiquitin protein ligase): involved in, TAS (has input CTNNB1; part of negative regulation of canonical Wnt signaling pathway) PMID:22988876
- CTSC (cathepsin C): involved in, IEA; ISS PMID:18307834
- UBXN2A (UBX domain protein 2A): involved in, IMP PMID:37037900
- SORL1 (sortilin related receptor 1): involved in, IDA PMID:24523320
- AXIN1 (axin 1): involved in, IC PMID:16188939; IDA PMID:9601641
- APC (APC regulator of Wnt signaling pathway): acts upstream of or within, IGI with SIAH2 PMID:12952940; IGI with WNT5A PMID:12952940 | involved in, IC PMID:16188939
- IDE (insulin degrading enzyme): involved in, TAS (occurs in astrocyte; has input APP) PMID:22383525
- ZNF268 (zinc finger protein 268): involved in, IDA PMID:23091055
- CSNK2A1 (casein kinase 2 alpha 1): involved in, IDA PMID:20625391
- RAB7A (RAB7A, member RAS oncogene family): involved in, IMP PMID:22072966
- NEDD4 (NEDD4 E3 ubiquitin protein ligase): acts upstream of or within, IDA PMID:14973438
- SNF8 (SNF8 subunit of ESCRT-II): involved in, IMP (has input EGFR) PMID:17959629
- AMER1 (APC membrane recruitment protein 1): involved in, IDA (has input CTNNB1) PMID:17510365
- DDB1 (damage specific DNA binding protein 1): involved in, IDA PMID:14739464; IMP (happens during DNA damage response; has input CDT1) PMID:16949367
- NDUFA13 (NADH:ubiquinone oxidoreductase subunit A13): involved in, IGI with HTRA2 (has input XIAP; part of cellular response to interferon-beta; part of cellular response to retinoic acid; part of positive regulation of execution phase of apoptosis) PMID:17297443
- CSNK2A3 (casein kinase 2 alpha 3): involved in, IDA PMID:20625391
- VPS11 (VPS11 core subunit of CORVET and HOPS complexes): involved in, IMP (has input EGFR) PMID:21148287
- C4BPB (complement component 4 binding protein beta): involved in, IDA (has input UniProtKB:P0C0L5) PMID:22333221
- RBX1 (ring-box 1): involved in, IDA PMID:11027288; IDA PMID:16482215; IDA PMID:27626656

Genes annotated directly: involved in, ISS; IEA (4):
VGLL4, OAZ3, OAZ2, DAB2IP

Genes annotated directly: involved in, IEA (8):
- SGSM3 (small G protein signaling modulator 3)
- MYLIP (myosin regulatory light chain interacting protein)
- SOX17 (SRY-box transcription factor 17)
- UBR3 (ubiquitin protein ligase E3 component n-recognin 3)
- HSPA5 (heat shock protein family A (Hsp70) member 5)
- NEDD4L (NEDD4 like E3 ubiquitin protein ligase)
- SNX1 (sorting nexin 1)
- PLK3 (polo like kinase 3)

Further genes annotated to more specific terms (143):
TRIB3, DET1, DDA1, PLK1, FZR1, FBXW8, ATXN3, SIRT2, LRP2, MIR181B1, COP1, LAPTM5, PPEF1, SNX33, CSNK1D, CBFA2T3, UBQLN1, NRDC, HSPA1A, RCHY1, NKD2, LRP1, BBS7, AXIN2, SH3RF2,
ELOB, HERPUD1, L3MBTL3, APOE, TMX1, CD81, SIRT1, PIAS1, SIK2, DAB2, ATXN3L, RNFT2, PABIR3, RNFT1, PAQR3, FMR1, SMAD7, PCSK9, PSMC6, PABIR1, SMURF1, BAG6, ZER1, HSPBP1, SET,
SH3D19, TMTC3, TREM2, CDC20, SOCS4, HECTD1, SUMO2, NUPR1, TRIB2, DVL1, MTOR, CCDC6, CCDC22, TRAF7, PTEN, CEBPA, RNF139, PABIR2, PSEN1, IKBKG, AKT1, LDLR, ADRA2A, ABCA2, PSMC2,
IFNG, STUB1, PSMC5, MDM2, BCAP31, NFE2L2, TAF1, USP5, IL1B, PYHIN1, CSNK1E, PSMD10, CSNK1A1, LRRK2, PACSIN3, SIRT6, RAD23A, CAV3, FBXW7, KCNE2, SUMO1, ADAM9, ADAM8, BAG2, RNF128,
HSPA1B, CDK1, PRICKLE1, TF, EGF, Homo sapiens (human) novel transcript, sense intronic to HMGA2, NEURL3, TMEM259, TGFB1I1, RACK1, HAMP, USP13, UBQLN2, ZYG11B, SGTA, GGA3, CDC20B, MAPK9, CLU, GABARAP, NOP53, DNAJB2, ECSCR, CAV1, BCAP29,
MARCHF2, PTK2, TNFRSF1B, SNX9, APP, RNF180, PTK2B, NUB1, RNF185, TRIB1, RFPL1, XBP1, FURIN, OSBPL7, PSMC3, KEAP1, KLHL40, SOCS5
